Acute Monocytic/Monoblastic Leukemia
Homo sapiens, Harmonizome dataset DisGeNET Gene-Disease Associations

Link: https://www.disgenet.org/browser/0/1/0/C3831784
Set type: disease
Association: gene-disease associations curated from genetic association studies
Measurement: genetic association by data aggregation from genome-wide association and other genetic association studies

Genes (31):
OPN1LW, KAT6A, CD19, MUC1, EIF4E, NEO1, FOXN3, IL1B, CXCL2, CDKN2A, HDAC4, COPS5, DAB2IP, CD38, CD3D, KMT2A, MYC, HLA-DMB, MLLT10, CSF1R, CD34, PCBP4, FANCB, CD40LG, GATA2,
NCAM1, MME, TXN, NME1, PAG1, CREBBP
